Phenotype: resistance to chemicals: decreased (L-histidine)
Species: Saccharomyces cerevisiae S288C
Database: Saccharomyces Genome Database phenotype annotations
Parent terms: is a resistance to chemicals: decreased

Genes whose perturbation gives this phenotype (1):
- AUA1 (Aua1p): dominant negative, classical genetics PMID:8497191
